Disease: autosomal recessive nonsyndromic deafness 42
Species: Danio rerio
Database: Alliance of Genome Resources disease annotations
Description: An autosomal recessive nonsyndromic deafness that has material basis in mutation in the ILDR1 gene on chromosome 3q13.
Identifier: DOID:0110500
Synonyms: autosomal recessive deafness 42; AUTOSOMAL RECESSIVE NONSYNDROMIC HEARING LOSS 42; DFNB42; ILDR1-RELATED CONDITION
Parent terms: is a autosomal recessive nonsyndromic deafness
Evidence codes: IEA electronic annotation

Associated genes (2):
- ildr1a (immunoglobulin like domain containing receptor 1a): implicated via orthology, IEA based on ILDR1 (Hsa), Ildr1 (Mmu)
- ildr1b (immunoglobulin like domain containing receptor 1b): implicated via orthology, IEA based on ILDR1 (Hsa), Ildr1 (Mmu)
